Organism: Homo sapiens
Source: Gene Ontology annotations
Aspect: biological process
Evidence codes: IBA biological aspect of ancestor; IDA direct assay; IEA electronic annotation; IMP mutant phenotype

Genes annotated directly (5):
- ADAD1 (adenosine deaminase domain containing 1): involved in, IBA
- ADAR (adenosine deaminase RNA specific): involved in, IDA PMID:10836796; IDA PMID:15858013; IMP PMID:16475990; IDA PMID:19651874; 3 more
- ADARB1 (adenosine deaminase RNA specific B1): involved in, IDA PMID:10836796; IDA PMID:18178553; IDA PMID:21289159; IDA PMID:32220291; 2 more
- ADAD2 (adenosine deaminase domain containing 2): involved in, IBA
- ADARB2 (adenosine deaminase RNA specific B2 (inactive)): involved in, IBA

Complexes and other annotated entities (1):
- HSALNT0294641: involved in, IEA

Further genes annotated to more specific terms (2):
ADAT3, ADAT2

GO term: adenosine to inosine editing
The conversion of an adenosine residue to inosine in an RNA molecule by deamination.
Identifier: GO:0006382
Parent terms: is a base conversion or substitution editing
Child terms with annotated genes: tRNA wobble adenosine to inosine editing (2)
